Compounds and their targets, DGIdb
Organism: Homo sapiens
Each line gives the genes, then the name.

CCR10 (inhibitor; GuideToPharmacology) -> BI-6901
CCR2 (TTD) -> OPL-CCL2-LPM
CCR2 (TTD) -> TAK-202
CCR2 (TTD) -> CNTX-6970
CCR2 (TTD) -> CCX872
CCR2 (TTD); NOS2 (inhibitor; GuideToPharmacology, TTD) -> PIMAGEDINE
CCR2 (TdgClinicalTrial) -> CCL2-LPM
CCR2 (agonist; GuideToPharmacology) -> VCCL4
CCR2 (agonist; GuideToPharmacology); CCR1 (agonist; GuideToPharmacology) -> [125I]CCL2 (HUMAN)
CCR2 (agonist; GuideToPharmacology); CCR3 (agonist; GuideToPharmacology); CCR1 (agonist; GuideToPharmacology) -> [125I]CCL7 (HUMAN)
CCR2 (agonist; GuideToPharmacology); CXCR4 (inhibitor; GuideToPharmacology); CCR3 (agonist; GuideToPharmacology) -> HIV-TAT
CCR2 (antibody, inhibitor; ChEMBL, GuideToPharmacology, TTD, TdgClinicalTrial) -> PLOZALIZUMAB
CCR2 (inhibitor, modulator; ChEMBL, GuideToPharmacology, TTD) -> AZD2423
CCR2 (inhibitor; ChEMBL) -> PF-4136309
CCR2 (inhibitor; ChEMBL) -> JNJ-41443532
CCR2 (inhibitor; ChEMBL, GuideToPharmacology); CCR5 (inhibitor; ChEMBL) -> PF-04634817
CCR2 (inhibitor; ChEMBL, GuideToPharmacology); CCR5 (inhibitor; GuideToPharmacology) -> BMS-741672
CCR2 (inhibitor; ChEMBL, GuideToPharmacology, TTD, TdgClinicalTrial) -> ILACIRNON
CCR2 (inhibitor; ChEMBL, TTD) -> MK-0812
CCR2 (inhibitor; DTC, GuideToPharmacology); CCR5 (inhibitor; GuideToPharmacology) -> TAK-779
CCR2 (inhibitor; GuideToPharmacology) -> INCB8761
CCR2 (inhibitor; GuideToPharmacology) -> GSK COMPOUND 34
CCR2 (inhibitor; GuideToPharmacology) -> RS-102895
CCR2 (inhibitor; GuideToPharmacology) -> TEIJIN-LEAD_CMP_5
CCR2 (inhibitor; GuideToPharmacology) -> SB-282241
CCR2 (inhibitor; GuideToPharmacology) -> MC148R
CCR2 (inhibitor; GuideToPharmacology) -> RS-136270
CCR2 (inhibitor; GuideToPharmacology); CCR5 (inhibitor; GuideToPharmacology) -> BMS-681
CCR2 (inhibitor; GuideToPharmacology, TTD); CCL2 (TTD) -> RS-504393
CCR2 (inhibitor; GuideToPharmacology, TdgClinicalTrial) -> INCB3284
CCR2 (modulator; GuideToPharmacology) -> JNJ-27141491
CCR2 (modulator; GuideToPharmacology) -> CCR2-RA-[R]
CCR3 (TTD) -> YM-344031
CCR3 (TdgClinicalTrial); CSF2RB (TdgClinicalTrial) -> TPI-ASM8
CCR3 (agonist; GuideToPharmacology); CCR1 (agonist; GuideToPharmacology) -> CCL15
CCR3 (agonist; GuideToPharmacology); CCR2 (inhibitor; GuideToPharmacology) -> CCL24
CCR3 (agonist; GuideToPharmacology); CCR2 (inhibitor; GuideToPharmacology) -> CCL26
CCR3 (inhibitor; GuideToPharmacology) -> BMS COMPOUND 87B
CCR3 (inhibitor; GuideToPharmacology) -> LAZUCIRNON
CCR3 (inhibitor; GuideToPharmacology) -> MET-CKβ7
